PMC6547541-13059 2019 1713 MOESM2 ESM.xlsx-PageRank DN-Unnamed 19
Homo sapiens, Enrichr library Rummagene signatures

Study: PMC6547541
Set type: gene sets mined from supplementary tables of open-access papers
Resource: https://rummagene.com/

Labelled down (385):
CRTC2 EEFSEC RPL9 HAMP HNRNPUL1 PINK1 CTNND1 EIF2AK4 MYBBP1A SAFB2 POLDIP3 NR2F2 TSKU GMEB2 PFDN1 CIC TAF8 MTG1 LANCL2 PPRC1 F2RL1 TNFSF13 ZNF99 INPPL1 ZXDB
LEFTY1 CDC6 RNF41 CAMK1 DAPK3 STAT1 SPRED2 CILK1 IRF5 ZNF618 MAML1 NFXL1 TCEA3 KIAA1958 CHEK2 VARS2 RNF40 MED22 F2 RB1CC1 USP21 ETS1 MLLT1 LGR4 ZNF704
LEPR SMAD6 TOP1 EBF1 BCAR1 TARS2 NOS1 IRF7 SALL2 TRIM62 PTPA FLII PLA2G1B CRY2 CD4 CDH13 HIRA NEDD4L TAF15 RBPJ CCNH HNRNPA0 CRIP1 SEC16B HIF1A
PRKDC LTF GREM2 SIX3 TRIM24 TRABD PBX1 ZNF598 BCL6 TBL1X ZNF592 RUVBL2 SMARCA2 SUPT5H GATC PNRC1 TET2 EGFR ZNF324 CAST SETD7 ZNF768 STRAP MORF4L1 EIF4G1
RPS2 ZNF444 POU6F2 PCK1 EXOSC5 ZFHX3 NPAS2 DNAJC2 E2F1 TP53INP1 SORBS3 ONECUT1 MNDA E2F3 MYBL2 CC2D1A HMG20B PRKD2 ZNF205 RBM14-RBM4 TRIM11 TNIP2 MICAL2 MACROH2A2 ZNF664
KANK2 NKX6-1 CEBPG CTIF KAT5 ZNF775 NOSTRIN PIR ZNF420 MNX1 GTF2IRD1 MRTFB GTF2H4 STK16 ZNF629 SRSF9 CDC34 NME2P1 TCF19 NME1-NME2 RBM14 ELAVL1 TFE3 BCL3 KDM6A
TRADD IGF2 SNAPC5 PARP10 ZNF219 GMCL2 ZNF597 PIWIL2 OTUD7B ZBTB45 WWC1 GPRC5C NFKBIB MKKS RNH1 RAF1 TGIF2 ZNF667 NCOA2 VTN G6PC1 GMCL1 POU2AF1 CEBPA FKBP8
SMARCD1 ZBTB22 PTGES2 H2AC4 CTNNBIP1 NPNT REL MTA1 MRTFA GSPT1 ZNF362 TRAF7 ERCC3 RBM39 HSF1 ZSCAN21 ILK LSM14A MKNK2 MET POLR2H HINT1 EMSY RPL7 MBTD1
RTF1 PDPK1 SFPQ IREB2 NFKB2 PRCC SATB1 SMO USP16 PROX1 POLD1 HCFC1 SMYD3 POM121B EIF5 OTX1 BUD23 NSD3 RHOG SCAP TRIM8 KDM2A MED31 KLF6 ORC1
MEGF8 NFIA PAWR TEAD4 INO80E MED12 SRCAP MKNK1 MNAT1 ZXDA MED10 HSBP1 SF3B4 ZBTB16 CDC37 ITGA6 MACC1 PSMB10 RBM15B SCRT1 C5 EP300 RGS2 NR2F6 SMAD1
MGRN1 MECP2 SNRNP70 PTPN22 ZNF729 SNRPA ZNF107 SAV1 ERF SUB1 NR5A2 ZNF213 U2AF2 THRAP3 PRDM16 KHSRP TSPAN8 PIM1 LBH H2AC8 TFAM TCF7L1 S1PR1 RPLP0 EEF2
EIF2AK3 PKIG MAVS FGF10 FZD2 CAMK1D H1-2 RALY DNM2 PLA2G10 ZNF710 SAMHD1 ZNF208 ZFP36 CTH TADA3 CLPTM1 CDX2 SRPK1 SSB RPL39 TAF11 SMARCD3 SIRT6 RPS6KB2
ZNF91 TOB2 HNRNPR DDX6 TNFRSF1B MED1 MED15 KDM5C HGS MAP3K5 NFYC SIRT7 XRCC6 WDR5 TFPT SETD1B P2RY1 CCNE1 RNF25 NFE2L3 SLC9A1 GTF3C1 ZMIZ2 CDK9 NUP85
TCF3 SCRT2 TRIB2 NME2 YAP1 FABP4 LMNA PRKCSH TICAM1 IRAK1 ZNF324B TIPARP PATZ1 SMARCB1 ZNF513 MAP2K3 DDX11L8 FZD5 ESR1 HMGA1 CHMP1A TAF6 DAXX OVOL1 PYHIN1
DDX11 MIF4GD RAB27A SMG5 MAN2B1 JUN ZBTB7A ZBTB26 HNRNPAB MNT TARBP2 FBXW11 RBX1 NACC1 NAA60 NOP2 ZBED6 PDPK2P TBL1Y POFUT1 CA9 POM121C ZNF655 NFKBIL1 HOXB2
PRR13 TRIM38 MTA2 PTK2B DDX12P SOX8 POM121 RLIM RPLP0P6 ZNF524
